# 4-galactosyl-N-acetylglucosaminide 3-alpha-L-fucosyltransferase activity

Organism: Macaca mulatta
Source: Gene Ontology annotations
Aspect: molecular function
Evidence codes: IBA biological aspect of ancestor; IEA electronic annotation

Catalysis of the reaction: GDP-beta-L-fucose + beta-D-galactosyl-(1,4)-N-acetyl-D-glucosaminyl-R = GDP + 1,4-beta-D-galactosyl-(1,4)-[alpha-L-fucosyl-(1,3)]-N-acetyl-D-glucosaminyl-R.

Genes annotated directly (3):
- A0A5F7ZJX0: enables, IBA; IEA
- FUT7 (fucosyltransferase 7): enables, IBA; IEA
- FUT9 (fucosyltransferase 9): enables, IBA; IEA

Identifier: GO:0017083
Synonyms: galactoside 3-L-fucosyltransferase activity
Parent terms: is a alpha-(1->3)-fucosyltransferase activity
